cell migration involved in sprouting angiogenesis
Homo sapiens, Gene Ontology annotations

The orderly movement of endothelial cells into the extracellular matrix in order to form new blood vessels involved in sprouting angiogenesis.

Identifier: GO:0002042
Parent terms: is a blood vessel endothelial cell migration; part of sprouting angiogenesis
Aspect: biological process
Evidence codes: IDA direct assay; IEA electronic annotation; IGI genetic interaction; IMP mutant phenotype; ISS sequence or structural similarity

Genes annotated directly (20):
- AKT1 (AKT serine/threonine kinase 1): involved in, IMP PMID:28341552
- PIK3R3 (phosphoinositide-3-kinase regulatory subunit 3): involved in, IGI with AKT1, ADTRP PMID:28341552
- VEGFA (vascular endothelial growth factor A): involved in, IDA PMID:20660291
- ROBO1 (roundabout guidance receptor 1): involved in, IMP PMID:19351956
- CTNND1 (catenin delta 1): involved in, ISS
- EPHB4 (EPH receptor B4): involved in, IDA PMID:12734395
- MMRN2 (multimerin 2): involved in, IEA
- ADTRP (androgen dependent TFPI regulating protein): involved in, IMP PMID:28341552
- SRF (serum response factor): involved in, IMP PMID:15180964; IEA
- NRP1 (neuropilin 1): involved in, ISS (happens during hindbrain development; occurs in endothelial cell); IEA
- NR4A1 (nuclear receptor subfamily 4 group A member 1): involved in, IDA (occurs in endothelial cell of umbilical vein) PMID:18059339
- SLIT2 (slit guidance ligand 2): involved in, IMP PMID:19351956
- EGR3 (early growth response 3): involved in, IDA (occurs in endothelial cell of umbilical vein) PMID:18059339
- EFNB2 (ephrin B2): involved in, IDA PMID:12734395
- GPLD1 (glycosylphosphatidylinositol specific phospholipase D1): involved in, IMP PMID:17720976
- GREM1 (gremlin 1, DAN family BMP antagonist): involved in, IEA
- MIA3 (MIA SH3 domain ER export factor 3): involved in, IMP PMID:28341552
- FGF2 (fibroblast growth factor 2): involved in, IDA (occurs in endothelial cell of umbilical vein) PMID:18059339; IGI with HDAC5 PMID:19351956
- CLEC14A (C-type lectin domain containing 14A): involved in, IMP (results in movement of endothelial tip cell) PMID:25745997; IEA
- CRIPTO (cripto, EGF-CFC family member): involved in, IMP PMID:17720976

Genes annotated directly: involved in, ISS; IEA (4):
- MICALL1 (MICAL like 1)
- EHD4 (EH domain containing 4)
- CDH5 (cadherin 5)
- PACSIN2 (protein kinase C and casein kinase substrate in neurons 2)
